ideation
Homo sapiens, Harmonizome dataset GeneRIF Biological Term Annotations

Set type: biological term
Association: gene-biological term associations from literature-supported statements describing functions of genes
Measurement: association by literature curation

Genes (13):
- AKR1C4 (aldo-keto reductase family 1 member C4)
- AKT1 (AKT serine/threonine kinase 1)
- BDNF (brain derived neurotrophic factor)
- DRD3 (dopamine receptor D3)
- GRIA3 (glutamate ionotropic receptor AMPA type subunit 3)
- GRIK2 (glutamate ionotropic receptor kainate type subunit 2)
- HSD3B2 (hydroxy-delta-5-steroid dehydrogenase, 3 beta- and steroid delta-isomerase 2)
- HTR1B (5-hydroxytryptamine receptor 1B)
- HTR2A (5-hydroxytryptamine receptor 2A)
- OXTR (oxytocin receptor)
- RGS2 (regulator of G protein signaling 2)
- SLC6A4 (solute carrier family 6 member 4)
- TTR (transthyretin)
